Organism: Gallus gallus
Source: Gene Ontology annotations
Aspect: cellular component
Evidence codes: IBA biological aspect of ancestor; IEA electronic annotation

Genes annotated directly (3):
- ARPC1A (actin related protein 2/3 complex subunit 1A): located in, IEA
- ARPC2 (actin related protein 2/3 complex subunit 2): located in, IEA
- PLEKHO1 (pleckstrin homology domain containing O1): is active in, IBA

GO term: muscle cell projection membrane
The portion of the plasma membrane surrounding a muscle cell projection.
Identifier: GO:0036195
Parent terms: is a cell projection membrane; part of muscle cell projection
